Organism: Xenopus laevis
Source: Gene Ontology annotations
Aspect: biological process
Evidence codes: IEA electronic annotation

Genes annotated directly: acts upstream of or within, IEA (5):
cad.L cps1.L gls.L gls.S gls2.L

GO term: L-glutamine metabolic process
The chemical reactions and pathways involving glutamine, 2-amino-4-carbamoylbutanoic acid.
Identifier: GO:0006541
Synonyms: glutamine metabolism
Parent terms: is a proteinogenic amino acid metabolic process
